GO term: nucleosome binding
Species: Bos taurus
Database: Gene Ontology annotations
Description: Binding to a nucleosome, a complex comprised of DNA wound around a multisubunit core and associated proteins, which forms the primary packing unit of DNA into higher order structures.
Identifier: GO:0031491
Parent terms: is a chromatin binding; is a protein-containing complex binding
Child terms with annotated genes: nucleosomal DNA binding (23)
Aspect: molecular function
Evidence codes: IBA biological aspect of ancestor; IEA electronic annotation; ISS sequence or structural similarity

Genes annotated directly (12):
- PWWP3A (PWWP domain containing 3A, DNA repair factor): enables, ISS; IBA
- HP1BP3 (heterochromatin protein 1 binding protein 3): enables, ISS; IBA; IEA
- CHD1L (chromodomain helicase DNA binding protein 1 like): enables, ISS
- DNTTIP1 (deoxynucleotidyltransferase terminal interacting protein 1): enables, ISS
- GLYR1 (glyoxylate reductase 1 homolog): enables, IBA; IEA
- PARP1 (poly(ADP-ribose) polymerase 1): enables, ISS
- RNF169 (ring finger protein 169): enables, ISS; IBA; IEA
- RNF168 (ring finger protein 168): enables, IBA
- NAP1L4 (nucleosome assembly protein 1 like 4): enables, IEA; ISS
- ZNHIT1 (zinc finger HIT-type containing 1): enables, IBA
- SUPT16H (SPT16 homolog, facilitates chromatin remodeling subunit): enables, IBA
- CGAS (cyclic GMP-AMP synthase): enables, ISS; IEA

Genes annotated directly: enables, IEA (10):
SIRT6, MLLT6, PARP2, RCC1, RAD51, SMARCA1, MLLT10, NOC2L, SMARCA5, SAP30L

Genes annotated directly: contributes to, IBA (4):
- ARID1A (AT-rich interaction domain 1A)
- ARID1B (AT-rich interaction domain 1B)
- CABIN1 (calcineurin binding protein 1)
- EED (embryonic ectoderm development)

Further genes annotated to more specific terms (22):
- A0A3Q1LT45
- E1BC56
- H1-0 (H1.0 linker histone)
- H1-1 (H1.1 linker histone, cluster member)
- H1-10 (H1.10 linker histone)
- H1-2 (H1.2 linker histone, cluster member)
- H1-3 (H1.3 linker histone, cluster member)
- H1-4 (H1.4 linker histone, cluster member)
- H1-7 (H1.7 linker histone)
- H1-8 (H1.8 linker histone)
- H1-9 (H1.9 linker histone)
- H2AZ1 (H2A.Z variant histone 1)
- HMGA2 (high mobility group AT-hook 2)
- HMGN1 (high mobility group nucleosome binding domain 1)
- HMGN2 (high mobility group nucleosomal binding domain 2)
- HMGN3 (high mobility group nucleosomal binding domain 3)
- HMGN4 (high mobility group nucleosomal binding domain 4)
- HMGN5 (high mobility group nucleosome binding domain 5)
- LOC132346797 (non-histone chromosomal protein HMG-17-like)
- LOC786256 (high mobility group nucleosome-binding domain-containing protein 4)
- MACROH2A1 (macroH2A.1 histone)
- VRK1 (VRK serine/threonine kinase 1)
